# Laron syndrome

Organism: Rattus norvegicus
Source: Alliance of Genome Resources disease annotations
Evidence codes: IEA electronic annotation

A syndrome characterized by marked short stature with normal or high serum growth hormone and low serum insulin-like growth factor-1 levels that has material basis in homozygous or compound heterozygous mutation in GHR on chromosome 5p13-p12.

Associated genes (2):
- Ghr (growth hormone receptor): marker via orthology, IEA based on GHR (Hsa) | implicated via orthology, IEA based on GHR (Hsa), Ghr (Mmu)
- Igf1 (insulin-like growth factor 1): marker via orthology, IEA based on IGF1 (Hsa)

Identifier: DOID:9521
Synonyms: GROWTH HORMONE INSENSITIVITY SYNDROME; growth hormone receptor defect; Growth Hormone Receptor Deficiency; Laron Dwarfism; Laron Type Dwarfism I; Laron-type isolated somatotropin defect
Parent terms: is a autosomal recessive disease; is a syndrome; is a Dwarfism
